# Cell-cell Junction Maintenance (GO:0045217)

Organism: Homo sapiens
Source: Enrichr library GO Biological Process 2026
Set type: genes annotated to a Gene Ontology biological process
Resource: http://www.geneontology.org/

Genes (17):
CD177, DSC1, TJP1, MYADM, INAVA, PRTN3, PARD6A, F2RL1, NLGN2, DSP, MTSS1, AFDN, FERMT2, F2R, KIRREL1, CSF1R, CLDN3
